Neuropeptide FF receptor 2 (NPFFR2)
Therapeutic Target Database, literature-reported target

Gene: NPFFR2
Synonyms: Neuropeptide G-protein coupled receptor; NPGPR; NPFF2; GPR74; G-protein coupled receptor HLWAR77; G-protein coupled receptor 74
Function: Receptor for NPAF (A-18-F-amide) and NPFF (F-8-F-amide) neuropeptides, also known as morphine-modulating peptides. Can also be activated by a variety of naturally occurring or synthetic FMRF-amide like ligands. This receptor mediates its action by association with G proteins that activate a phosphatidylinositol-calcium second messenger system.

Drugs by highest clinical status
Investigative: 1DMe (agonist); RF9 (antagonist)
